Organism: Mus musculus
Source: Rat Genome Database disease ontology annotations
Evidence codes: IAGP association of genotype and phenotype; ISO sequence orthology

Genes annotated directly (5):
- Dynlt2b (dynein light chain Tctex-type 2B): IAGP from MouseDO
- Redic1 (regulator of DNA class I crossover intermediates 1): ISO from ClinVar
- Dnah6 (dynein, axonemal, heavy chain 6): ISO from ClinVar PMID:25741868
- Nlrp14 (NLR family, pyrin domain containing 14): ISO from ClinVar PMID:16931801
- Ccdc34 (coiled-coil domain containing 34): IAGP from MouseDO

Further genes annotated to more specific terms (179):
Leo1, Terb1, Lrrc23, Spaca1, Dpy19l2, Pdha2, Prokr2, Fbn1, Fgf8, Msh6, Ttc21a, Fkbp6, Rad21l, Tekt3, Fsip2, Dnali1, Dnah17, Tex14, Rec8, Ccdc62, Nsmf, Pmfbp1, Cfap61, Cfap44, Ppp2r3c,
Foxp3, Mei1, Brdt, Dnah7b, Sos1, Dnah3, Ak7, Spef2, Spata16, Cfap57, Septin12, Zmynd15, Cylc1, Ddx3y, Dnhd1, Ct55, Septin4, Terb2, Dyrk1a, Nanos1, Huwe1, Otx2, Plcz1, Ssxb5, Ar,
Syce1, Gata4, Xrcc2, Nup210l, Stk36, Catsper1, Ank2, Spag17, Fbxo43, Acr, Sycp3, Scarf2, Fancm, Hfm1, Spata22, Cep112, Dmc1, Rpl10l, Iqcn, Nr5a1, Cftr, Sun5, Wdr19, Cep19, Rbbp7,
Akap3, Axdnd1, Dnah8, Tubb3, Ccdc159, Qrich2, Cfap69, Ttc29, Taf4b, Armc2, Cfap251, Tnni3, Ccin, Ros1, Cfap206, Usp26, Tex15, Cfap70, Tex11, Wt1, Dnah2, M1ap, Zpbp, Dnah10, Armc12,
Cfap47, 4930447C04Rik, Catip, Spo11, Ccdc188, Mcmdc2, Kcnq1, Brca2, Atg4d, Lztr1, Pnldc1, Hsp90b1, Mybpc3, Bnc1, Srsf6, Dnah1, Cntrob, Stk33, Tdrd12, Spink2, Top6bl, Cfap65, Capstert, Atrx, Asz1,
Dcaf12l1, Tsga10, Lmna, Actl7a, Tdrd9, Kcnu1, Kash5, Actl9, Ggn, Dmrt1, Prok2, Spocd1, Dnah12, Nf1, Sohlh1, Trp63, Meiob, Drc1, Strc, Tcf12, Shoc1, Ak9, Zswim7, Msh5, Sycp2,
Klb, Dhx37, Chd7, Cfap91, Usp9y, Esx1, Kdm5d, Stag3, Catsper2, Cfap58, Mov10l1, Slc26a8, Rbm5, Aurkc, Kmt2d, Cfap43, Cfap54, Map2k1, Klhl10, Gm15013, Ptpn11, Ift74, Ccdc146, Rad51ap2, Rnf212,
Mras, Trim71, Msh4, Dzip1

Disease: spermatogenic failure
A male infertility characterized by disruption of the process of sperm development from diploid cells into mature haploid spermatozoa.
Identifier: DOID:0111910
Synonyms: SPGF
Parent terms: is a male infertility
Child terms with annotated genes: X-linked spermatogenic failure 9 (1); spermatogenic failure 2 (1); spermatogenic failure 18 (3); spermatogenic failure 20 (1); spermatogenic failure 3 (35); spermatogenic failure 8 (1); spermatogenic failure 19 (1); spermatogenic failure 12 (1); spermatogenic failure 15 (1); spermatogenic failure 7 (3); spermatogenic failure 17 (1); spermatogenic failure 4 (3); spermatogenic failure 22 (1); spermatogenic failure 10 (1); spermatogenic failure 14 (1); spermatogenic failure 11 (1); spermatogenic failure 23 (1); spermatogenic failure 13 (1); spermatogenic failure 5 (9); X-linked spermatogenic failure 2 (1); Y-linked spermatogenic failure 2 (5); spermatogenic failure 1 (3); spermatogenic failure 68 (1); spermatogenic failure 69 (1); spermatogenic failure 70 (1); spermatogenic failure 71 (1); spermatogenic failure 72 (1); spermatogenic failure 73 (1); spermatogenic failure 74 (1); spermatogenic failure 75 (1); spermatogenic failure 76 (1); spermatogenic failure 77 (1); spermatogenic failure 78 (1); spermatogenic failure 79 (1); spermatogenic failure 80 (1); spermatogenic failure 81 (1); spermatogenic failure 82 (1); spermatogenic failure 83 (1); spermatogenic failure 84 (1); spermatogenic failure 86 (1); spermatogenic failure 87 (1); spermatogenic failure 88 (3); spermatogenic failure 89 (1); spermatogenic failure 90 (1); spermatogenic failure 91 (1); spermatogenic failure 92 (1); spermatogenic failure 93 (1); spermatogenic failure 94 (1); spermatogenic failure 95 (1); X-linked spermatogenic failure 5 (1); X-linked spermatogenic failure 6 (1); X-linked spermatogenic failure 7 (1); X-linked spermatogenic failure 8 (1); spermatogenic failure 96 (1); spermatogenic failure 97 (1); spermatogenic failure 98 (1); spermatogenic failure 99 (1); spermatogenic failure 100 (1); spermatogenic failure 101 (1); spermatogenic failure 102 (1)
